Phenotype: Mottled pigmentation
Organism: Homo sapiens
Source: Human Phenotype Ontology gene annotations
Patchy and irregular skin pigmentation.
Identifier: HP:0001070
Synonyms: Mottled skin coloring; Mottled skin colouring
Parent terms: is a Abnormal skin pigmentation
Child terms with annotated genes: Mottled pigmentation of the trunk and proximal extremities (1)

Genes with this phenotype in their diseases (8):
- DUOX2 (dual oxidase 2): Genetic transient congenital hypothyroidism (ORPHA:226316, occasional)
- HPGD (15-hydroxyprostaglandin dehydrogenase): Cranio-osteoarthropathy (ORPHA:1525, very frequent)
- KRT14 (keratin 14): Epidermolysis bullosa simplex with mottled pigmentation (ORPHA:79397, very frequent)
- KRT5 (keratin 5): Epidermolysis bullosa simplex with mottled pigmentation (ORPHA:79397, very frequent)
- LMNA (lamin A/C): mandibuloacral dysplasia with type A lipodystrophy (OMIM:248370)
- LTV1 (LTV1 ribosome biogenesis factor): inflammatory poikiloderma with hair abnormalities and acral keratoses (OMIM:620199, 4/4)
- RECQL4 (RecQ like helicase 4): rapadilino syndrome (OMIM:266280)
- ZMPSTE24 (zinc metallopeptidase STE24): mandibuloacral dysplasia with type B lipodystrophy (OMIM:608612, 1/1)

Genes in whose patients this phenotype was looked for and not seen (1):
- LMNA : familial partial lipodystrophy, Dunnigan type (OMIM:151660, 0/3)
